C-type Lectin Receptors (CLRs) R-HSA-5621481
Homo sapiens, Enrichr library Reactome 2022

Set type: genes taking part in a curated pathway
Resource: https://reactome.org/download-data

Genes (141):
- AHCYL1 (adenosylhomocysteinase like 1)
- ARHGEF7 (Rho guanine nucleotide exchange factor 7)
- BCL10 (BCL10 immune signaling adaptor)
- BTRC (beta-transducin repeat containing E3 ubiquitin protein ligase)
- CALM1 (calmodulin 1)
- CARD11 (caspase recruitment domain family member 11)
- CARD9 (caspase recruitment domain family member 9)
- CASP8 (caspase 8)
- CCL17 (C-C motif chemokine ligand 17)
- CCL22 (C-C motif chemokine ligand 22)
- CD209 (CD209 molecule)
- CDC34 (cell division cycle 34, ubiquitin conjugating enzyme)
- CHUK (component of inhibitor of nuclear factor kappa B kinase complex)
- CLEC10A (C-type lectin domain containing 10A)
- CLEC4A (C-type lectin domain family 4 member A)
- CLEC4C (C-type lectin domain family 4 member C)
- CLEC4D (C-type lectin domain family 4 member D)
- CLEC4E (C-type lectin domain family 4 member E)
- CLEC6A (C-type lectin domain containing 6A)
- CLEC7A (C-type lectin domain containing 7A)
- CREBBP (CREB binding lysine acetyltransferase)
- CUL1 (cullin 1)
- EP300 (EP300 lysine acetyltransferase)
- FBXW11 (F-box and WD repeat domain containing 11)
- FCER1G (Fc epsilon receptor Ig)
- FYN (FYN proto-oncogene, Src family tyrosine kinase)
- HRAS (HRas proto-oncogene, GTPase)
- ICAM2 (intercellular adhesion molecule 2)
- ICAM3 (intercellular adhesion molecule 3)
- IKBKB (inhibitor of nuclear factor kappa B kinase subunit beta)
- IKBKG (inhibitor of nuclear factor kappa B kinase regulatory subunit gamma)
- IL1B (interleukin 1 beta)
- ITPR1 (inositol 1,4,5-trisphosphate receptor type 1)
- ITPR2 (inositol 1,4,5-trisphosphate receptor type 2)
- ITPR3 (inositol 1,4,5-trisphosphate receptor type 3)
- LOC124904439 (endogenous retrovirus group K member 18 Env polyprotein)
- LYN (LYN proto-oncogene, Src family tyrosine kinase)
- MALT1 (MALT1 paracaspase)
- MAP3K14 (mitogen-activated protein kinase kinase kinase 14)
- MAP3K7 (mitogen-activated protein kinase kinase kinase 7)
- MUC1 (mucin 1, cell surface associated)
- MUC12 (mucin 12, cell surface associated)
- MUC13 (mucin 13, cell surface associated)
- MUC15 (mucin 15, cell surface associated)
- MUC16 (mucin 16, cell surface associated)
- MUC17 (mucin 17, cell surface associated)
- MUC19 (mucin 19, oligomeric (gene/pseudogene))
- MUC2 (mucin 2, oligomeric mucus/gel-forming)
- MUC20 (mucin 20, cell surface associated)
- MUC21 (mucin 21, cell surface associated)
- MUC3B (mucin 3B, cell surface associated)
- MUC4 (mucin 4, cell surface associated)
- MUC5AC (mucin 5AC, oligomeric mucus/gel-forming)
- MUC5B (mucin 5B, oligomeric mucus/gel-forming)
- MUC6 (mucin 6, oligomeric mucus/gel-forming (gene/pseudogene))
- MUC7 (mucin 7, secreted)
- MUCL1 (mucin like 1)
- NFATC1 (nuclear factor of activated T cells 1)
- NFATC2 (nuclear factor of activated T cells 2)
- NFATC3 (nuclear factor of activated T cells 3)
- NFKB1 (nuclear factor kappa B subunit 1)
- NFKB2 (nuclear factor kappa B subunit 2)
- NFKBIA (NFKB inhibitor alpha)
- NRAS (NRAS proto-oncogene, GTPase)
- PDPK1 (3-phosphoinositide dependent protein kinase 1)
- PKN1 (protein kinase N1)
- PKN2 (protein kinase N2)
- PLCG2 (phospholipase C gamma 2)
- PPP3CA (protein phosphatase 3 catalytic subunit alpha)
- PPP3CB (protein phosphatase 3 catalytic subunit beta)
- PPP3R1 (protein phosphatase 3 regulatory subunit B, alpha)
- PRKACB (protein kinase cAMP-activated catalytic subunit beta)
- PRKACG (protein kinase cAMP-activated catalytic subunit gamma)
- PRKCA (protein kinase C alpha)
- PRKCD (protein kinase C delta)
- PSMA1 (proteasome 20S subunit alpha 1)
- PSMA2 (proteasome 20S subunit alpha 2)
- PSMA3 (proteasome 20S subunit alpha 3)
- PSMA4 (proteasome 20S subunit alpha 4)
- PSMA5 (proteasome 20S subunit alpha 5)
- PSMA6 (proteasome 20S subunit alpha 6)
- PSMA7 (proteasome 20S subunit alpha 7)
- PSMA8 (proteasome 20S subunit alpha 8)
- PSMB1 (proteasome 20S subunit beta 1)
- PSMB10 (proteasome 20S subunit beta 10)
- PSMB11 (proteasome subunit beta 11)
- PSMB2 (proteasome 20S subunit beta 2)
- PSMB3 (proteasome 20S subunit beta 3)
- PSMB4 (proteasome 20S subunit beta 4)
- PSMB5 (proteasome 20S subunit beta 5)
- PSMB6 (proteasome 20S subunit beta 6)
- PSMB7 (proteasome 20S subunit beta 7)
- PSMB8 (proteasome 20S subunit beta 8)
- PSMB9 (proteasome 20S subunit beta 9)
- PSMC1 (proteasome 26S subunit, ATPase 1)
- PSMC2 (proteasome 26S subunit, ATPase 2)
- PSMC3 (proteasome 26S subunit, ATPase 3)
- PSMC4 (proteasome 26S subunit, ATPase 4)
- PSMC5 (proteasome 26S subunit, ATPase 5)
- PSMC6 (proteasome 26S subunit, ATPase 6)
- PSMD10 (proteasome 26S subunit, non-ATPase 10)
- PSMD11 (proteasome 26S subunit, non-ATPase 11)
- PSMD12 (proteasome 26S subunit, non-ATPase 12)
- PSMD13 (proteasome 26S subunit, non-ATPase 13)
- PSMD14 (proteasome 26S subunit, non-ATPase 14)
- PSMD2 (proteasome 26S subunit ubiquitin receptor, non-ATPase 2)
- PSMD3 (proteasome 26S subunit, non-ATPase 3)
- PSMD4 (proteasome 26S subunit ubiquitin receptor, non-ATPase 4)
- PSMD5 (proteasome 26S subunit, non-ATPase 5)
- PSMD6 (proteasome 26S subunit, non-ATPase 6)
- PSMD7 (proteasome 26S subunit, non-ATPase 7)
- PSMD8 (proteasome 26S subunit, non-ATPase 8)
- PSMD9 (proteasome 26S subunit, non-ATPase 9)
- PSME1 (proteasome activator subunit 1)
- PSME2 (proteasome activator subunit 2)
- PSME3 (proteasome activator subunit 3)
- PSME4 (proteasome activator subunit 4)
- PSMF1 (proteasome inhibitor subunit 1)
- PYCARD (PYD and CARD domain containing)
- RELA (RELA proto-oncogene, NF-kB subunit)
- RELB (RELB proto-oncogene, NF-kB subunit)
- RNASE3 (ribonuclease A family member 3)
- RPS27A (ribosomal protein S27a)
- RPS6KA5 (ribosomal protein S6 kinase A5)
- SEM1 (SEM1 26S proteasome subunit)
- SKP1 (S-phase kinase associated protein 1)
- SRC (SRC proto-oncogene, non-receptor tyrosine kinase)
- SYK (spleen associated tyrosine kinase)
- TAB1 (TGF-beta activated kinase 1 (MAP3K7) binding protein 1)
- TAB2 (TGF-beta activated kinase 1 (MAP3K7) binding protein 2)
- TAB3 (TGF-beta activated kinase 1 (MAP3K7) binding protein 3)
- TRAF6 (TNF receptor associated factor 6)
- UBA3 (ubiquitin like modifier activating enzyme 3)
- UBA52 (ubiquitin A-52 residue ribosomal protein fusion product 1)
- UBB (ubiquitin B)
- UBC (ubiquitin C)
- UBE2D1 (ubiquitin conjugating enzyme E2 D1)
- UBE2D2 (ubiquitin conjugating enzyme E2 D2)
- UBE2M (ubiquitin conjugating enzyme E2 M)
- UBE2N (ubiquitin conjugating enzyme E2 N)
- UBE2V1 (ubiquitin conjugating enzyme E2 V1)
